Organism: Drosophila melanogaster
Source: FlyBase phenotype annotations (phenotypic class, or the anatomical structure affected)

Genes whose perturbation gives this phenotype (5):
- abd-A: abd-A<Uab-R1> (ectopic) PMID:12397101; abd-A<Uab-HH1> PMID:12397101
- arm (armadillo): arm<8> PMID:8162860; arm<BCD7> PMID:8162860
- exd (extradenticle): exd<1> PMID:7635057
- Prosbeta6 (Proteasome beta6 subunit): Prosβ6<1.tSa> PMID:8415617
- Sxl (Sex lethal): Sxl<M12> (male) PMID:11222155

Further genes annotated to more specific terms (1):
- Eb1 (Eb1)

Phenotype: abdominal sternite 2
Any abdominal sternite (FBbt:00004477) that is part of some abdominal segment 2 (FBbt:00000023).
Identifier: FBbt:00004800
Parent terms: is a abdominal sternite; part of adult abdominal segment 2
Child terms with annotated genes: Wheeler's organ (2)
